microRNA set: positive regulation of motor neuron apoptotic process (GO:2000673)
Species: Mus musculus
Database: miEAA, GO Annotations indirect mature

microRNAs (12):
mmu-miR-7073-3p mmu-miR-467a-5p mmu-miR-466q mmu-miR-544-5p mmu-miR-34b-5p mmu-miR-23a-3p mmu-miR-340-5p mmu-miR-467f mmu-miR-6365 mmu-miR-466f-3p mmu-miR-27a-3p mmu-miR-669c-3p
